Patau syndrome
Homo sapiens, Enrichr library Rare Diseases AutoRIF Gene Lists

Set type: genes associated with a disease
Resource: https://amp.pharm.mssm.edu/geneshot/

Genes (55):
- ACR (acrosin)
- ADAM12 (ADAM metallopeptidase domain 12)
- AFP (alpha fetoprotein)
- AGA (aspartylglucosaminidase)
- AIDA (axin interactor, dorsalization associated)
- ASMTL (acetylserotonin O-methyltransferase like)
- BAX (BCL2 associated X, apoptosis regulator)
- BOK (BCL2 family apoptosis regulator BOK)
- CD4 (CD4 molecule)
- CGA (glycoprotein hormones, alpha polypeptide)
- CHAT (choline O-acetyltransferase)
- CHD7 (chromodomain helicase DNA binding protein 7)
- CPM (carboxypeptidase M)
- CSF2RA (colony stimulating factor 2 receptor subunit alpha)
- DOLK (dolichol kinase)
- ESD (esterase D)
- FGF9 (fibroblast growth factor 9)
- FLT1 (fms related receptor tyrosine kinase 1)
- FLT4 (fms related receptor tyrosine kinase 4)
- FRY (FRY microtubule binding protein)
- GAN (gigaxonin)
- GATC (glutamyl-tRNA amidotransferase subunit C)
- GLI3 (GLI family zinc finger 3)
- HP (haptoglobin)
- IHH (Indian hedgehog signaling molecule)
- KDR (kinase insert domain receptor)
- KIT (KIT proto-oncogene, receptor tyrosine kinase)
- LYVE1 (lymphatic vessel endothelial hyaluronan receptor 1)
- MOS (MOS proto-oncogene, serine/threonine kinase)
- OCRL (OCRL inositol polyphosphate-5-phosphatase)
- OSCAR (osteoclast associated Ig-like receptor)
- PAH (phenylalanine hydroxylase)
- PDPN (podoplanin)
- PGF (placental growth factor)
- PPP2R3B (protein phosphatase 2 regulatory subunit B''beta)
- PROX1 (prospero homeobox 1)
- PSMB11 (proteasome subunit beta 11)
- PTER (phosphotriesterase related)
- PTN (pleiotrophin)
- REN (renin)
- RIOX2 (ribosomal oxygenase 2)
- SACS (sacsin molecular chaperone)
- SCD (stearoyl-CoA desaturase)
- SHH (sonic hedgehog signaling molecule)
- SIX3 (SIX homeobox 3)
- SOX1 (SRY-box transcription factor 1)
- SOX2 (SRY-box transcription factor 2)
- SPART (spartin)
- SPRY2 (sprouty RTK signaling antagonist 2)
- SRI (sorcin)
- SRL (sarcalumenin)
- SRY (sex determining region Y)
- TDH (L-threonine dehydrogenase (pseudogene))
- VIP (vasoactive intestinal peptide)
- ZIC2 (Zic family zinc finger 2)
